lymphoblast
Homo sapiens, Harmonizome dataset TISSUES Experimental Tissue Protein Expression Evidence Scores

Often referred to as a blast cell. Unlike other usages of the suffix -blast a lymphoblast is a further differentiation of a lymphocyte, T- or B-, occasioned by an antigenic stimulus. The lymphoblast usually develops by enlargement of a lymphocyte, active re-entry to the S phase of the cell cycle, mitogenesis and production of much m-RNA and ribosomes. (BRENDA Tissue and Enzyme Source Ontology, BTO_0000772)

Set type: tissue
Association: protein-tissue associations by integrating evidence from experimental studies
Measurement: association by data aggregation

Genes (209):
TMSB4X, TMSB4XP8, SNX22, RPL36A, ARHGDIB, NUCLEOLIN, TMA7, SRSF3, SRSF1, PSMA6, LAPTM5, LDHA, SNRPG, EEF2, COX7B, COX6B1, EIF4A1, RPS18, RPS19, RPS14, RPS15, RPS16, RPS11, RPS13, POMP,
RPL41, NPM1, QARS, RPLP2, HMGA1, PGAM1, RPL27A, CCT5, CCT4, CCT3, CORO1A, IARS1, RPL30, RPL32, RPLP1, RPLP0, RPS15A, SNRPEP2, UQCRFS1, PGAM4, PCLAF, SLC25A3, SRP14, MDH1, NME2,
PHB2, NUP210L, RPL35, RPL10A, SLC25A5, SLC25A6, HSPA8, HSPA5, HSP90AA1, RPS27A, NOB1, CYCS, TUBA4A, UBE2E1, USP48, RPS7, RPS6, TPT1, SRGN, RPL23, RPL27, RPL24, RPL28, RPS8, RPS9,
RPS3, RPS5, COX8A, ARPC2, NFKBIA, RPL11, RPL17, RPL15, RPL14, HLA-DRA, RPS26P6, HSP90AB1, CD48, CCNG1, VIM, RPL18, RPL19, MORF4L2, CS, CCR7, PSME2, ATP5PB, TRIR, NDUFAB1, HNRNPA2B1,
FAU, MIF, PLEKHA7, PARK7, RPL34, RACK1, SNX32, POU2AF1, COX6A1, RPS29, RPS28, RPS21, RPS23, RPS25, RPS24, RPS26, GNG5B, CKS2, PGK1, NOP53, IGHG1, RPL5, RPL4, RPL6, RPL9,
RPL8, OAZ1, GARS1, HNRNPK, ANP32B, SOD1, PPA1, SNRPD2, COX5A, RPL18A, RPL17P9, ODC1, ENO1, SH3KBP1, PSMB2, DDIT4, FBL, YBX1, UBA52, RPL37A, HLA-DQA2, MKNK2, RAN, RRM2, PPIB,
CNBP, PLAC8, HSPD1, HNRNPAB, CALM2, FTH1, RPL39, TXNDC17, RPL37, C1orf35, RBFOX2, RHOA, PRDX1, EEF1B2, DDAH2, HNRNPH2, PFN1, NDUFB4, MYL6, ATP5MC3, EIF4G2, CD74, HMGN1, NDUFV2, KIF23,
RPS3A, EIF1, ACTR3, LGALS1, TFRC, RPL35A, CHCHD2P9, TMSB10, KARS1, GNG5, ATP5F1E, ATP5F1B, ATP5PO, H2AZ1, ATP5F1A, H3-5, CLIC1, B2M, NAP1L1, DDX5, UBB, EIF3K, HMGB2, EIF3E, EIF3CL,
EIF3F, UQCRH, LONP1, NONO, UBC, EIF3L, TRBC1, TRBC2, CCND3
